Organism: Homo sapiens
Source: Harmonizome dataset HMDB Metabolites of Enzymes
Set type: metabolite
Association: protein-metabolite associations by manual literature curation
Measurement: association by literature curation

Genes (120):
- ARHGEF28 (Rho guanine nucleotide exchange factor 28)
- PCYT1A (phosphate cytidylyltransferase 1A, choline)
- PLCB4 (phospholipase C beta 4)
- STAC3 (SH3 and cysteine rich domain 3)
- SGMS1 (sphingomyelin synthase 1)
- CDC42BPB (CDC42 binding protein kinase beta)
- MOGAT2 (monoacylglycerol O-acyltransferase 2)
- PLCD4 (phospholipase C delta 4)
- PNPLA2 (patatin like domain 2, triacylglycerol lipase)
- DAGLA (diacylglycerol lipase alpha)
- PNPLA3 (patatin like domain 3, 1-acylglycerol-3-phosphate O-acyltransferase)
- PLEKHM1 (pleckstrin homology and RUN domain containing M1)
- DGKG (diacylglycerol kinase gamma)
- DGAT2L6 (diacylglycerol O-acyltransferase 2 like 6)
- PITPNM1 (phosphatidylinositol transfer protein membrane associated 1)
- PRKD2 (protein kinase D2)
- ROCK1 (Rho associated coiled-coil containing protein kinase 1)
- BRAF (B-Raf proto-oncogene, serine/threonine kinase)
- KSR1 (kinase suppressor of ras 1)
- SNTG1 (syntrophin gamma 1)
- KSR2 (kinase suppressor of ras 2)
- MYO9A (myosin IXA)
- ARHGAP45 (Rho GTPase activating protein 45)
- RASGRP4 (RAS guanyl releasing protein 4)
- TRPC3 (transient receptor potential cation channel subfamily C member 3)
- RASGRP2 (RAS guanyl releasing protein 2)
- AWAT2 (acyl-CoA wax alcohol acyltransferase 2)
- LIPC (lipase C, hepatic type)
- AWAT1 (acyl-CoA wax alcohol acyltransferase 1)
- DGKH (diacylglycerol kinase eta)
- UNC13A (unc-13 homolog A)
- PRKCG (protein kinase C gamma)
- DGKD (diacylglycerol kinase delta)
- DGKA (diacylglycerol kinase alpha)
- PLCH2 (phospholipase C eta 2)
- DAGLB (diacylglycerol lipase beta)
- GAL3ST1 (galactose-3-O-sulfotransferase 1)
- PLEKHM3 (pleckstrin homology domain containing M3)
- CDS1 (CDP-diacylglycerol synthase 1)
- PNPLA4 (patatin like domain 4, phospholipase and triacylglycerol lipase)
- GMIP (GEM interacting protein)
- PRKCB (protein kinase C beta)
- DEF8 (differentially expressed in FDCP 8 homolog)
- UNC13B (unc-13 homolog B)
- PLCG1 (phospholipase C gamma 1)
- CDIPT (CDP-diacylglycerol--inositol 3-phosphatidyltransferase)
- CDS2 (CDP-diacylglycerol synthase 2)
- PRKCA (protein kinase C alpha)
- DGKI (diacylglycerol kinase iota)
- VAV2 (vav guanine nucleotide exchange factor 2)
- AKAP13 (A-kinase anchoring protein 13)
- CDC42BPG (CDC42 binding protein kinase gamma)
- PNLIPRP2 (pancreatic lipase related protein 2 (gene/pseudogene))
- CHN2 (chimerin 2)
- RASSF1 (Ras association domain family member 1)
- PLPP3 (phospholipid phosphatase 3)
- TNS2 (tensin 2)
- DGAT2 (diacylglycerol O-acyltransferase 2)
- PLCD1 (phospholipase C delta 1)
- MOGAT1 (monoacylglycerol O-acyltransferase 1)
- RASGRP3 (RAS guanyl releasing protein 3)
- PLCB1 (phospholipase C beta 1)
- PDZD8 (PDZ domain containing 8)
- PNLIPRP1 (pancreatic lipase related protein 1)
- RAF1 (Raf-1 proto-oncogene, serine/threonine kinase)
- PLEKHM1P1 (pleckstrin homology and RUN domain containing M1 pseudogene 1)
- CEL (carboxyl ester lipase)
- STAC (SH3 and cysteine rich domain)
- CHPT1 (choline phosphotransferase 1)
- PRKCZ (protein kinase C zeta)
- MYO9B (myosin IXB)
- LIPF (lipase F, gastric type)
- MOGAT3 (monoacylglycerol O-acyltransferase 3)
- LIPG (lipase G, endothelial type)
- PLCD3 (phospholipase C delta 3)
- RASGRP1 (RAS guanyl releasing protein 1)
- CIT (citron rho-interacting serine/threonine kinase)
- ARHGAP29 (Rho GTPase activating protein 29)
- ARHGEF2 (Rho/Rac guanine nucleotide exchange factor 2)
- VAV3 (vav guanine nucleotide exchange factor 3)
- VAV1 (vav guanine nucleotide exchange factor 1)
- LPL (lipoprotein lipase)
- ROCK2 (Rho associated coiled-coil containing protein kinase 2)
- AGK (acylglycerol kinase)
- PRKD3 (protein kinase D3)
- PRKCQ (protein kinase C theta)
- DGAT1 (diacylglycerol O-acyltransferase 1)
- CHN1 (chimerin 1)
- PLCH1 (phospholipase C eta 1)
- DGKQ (diacylglycerol kinase theta)
- PLCB3 (phospholipase C beta 3)
- PRKCI (protein kinase C iota)
- ARAF (A-Raf proto-oncogene, serine/threonine kinase)
- PLCZ1 (phospholipase C zeta 1)
- STAC2 (SH3 and cysteine rich domain 2)
- PRKCD (protein kinase C delta)
- PLCE1 (phospholipase C epsilon 1)
- PLPP2 (phospholipid phosphatase 2)
- RAPGEF2 (Rap guanine nucleotide exchange factor 2)
- PRKD1 (protein kinase D1)
- LIPE (lipase E, hormone sensitive type)
- DGKE (diacylglycerol kinase epsilon)
- TRPC6 (transient receptor potential cation channel subfamily C member 6)
- PRKCH (protein kinase C eta)
- PNLIP (pancreatic lipase)
- RASSF5 (Ras association domain family member 5)
- CDC42BPA (CDC42 binding protein kinase alpha)
- PLPP1 (phospholipid phosphatase 1)
- RACGAP1 (Rac GTPase activating protein 1)
- TRPC7 (transient receptor potential cation channel subfamily C member 7)
- SGMS2 (sphingomyelin synthase 2)
- PLCG2 (phospholipase C gamma 2)
- DGKZ (diacylglycerol kinase zeta)
- PGS1 (phosphatidylglycerophosphate synthase 1)
- DGKK (diacylglycerol kinase kappa)
- PRKCE (protein kinase C epsilon)
- PLCB2 (phospholipase C beta 2)
- DGKB (diacylglycerol kinase beta)
- PNLIPRP3 (pancreatic lipase related protein 3)
- UNC13C (unc-13 homolog C)

Gene set: DG(22:6(4Z,7Z,10Z,13Z,16Z,19Z)/20:3(8Z,11Z,14Z)/0:0)
Link: http://www.hmdb.ca/metabolites/HMDB07778
